nephrosis
Mus musculus, Alliance of Genome Resources disease annotations

A proteinuria that is characterized by the leaking of blood protein into the urine, swelling or edema, and degenerative lesions without inflammation.

Identifier: DOID:2527
Synonyms: nephroses
Parent terms: is a proteinuria
Child terms with annotated genes: hypoparathyroidism-deafness-renal disease syndrome (1); Galloway-Mowat syndrome (11); lipoid nephrosis (6); nephrotic syndrome (106)
Evidence codes: IEA electronic annotation; TAS traceable author statement

Associated genes (46):
- Nes (nestin): marker via orthology, IEA based on Nes (Rno)
- Agt (angiotensinogen): marker via orthology, IEA based on Agt (Rno)
- Ren2 (renin 2 tandem duplication of Ren1): marker via orthology, IEA based on Ren (Rno)
- Angpt1 (angiopoietin 1): marker via orthology, IEA based on Angpt1 (Rno)
- Cfhr4 (complement factor H-related 4): marker via orthology, IEA based on Cfh (Rno)
- Lamb2 (laminin, beta 2): implicated, TAS (Lamb2<tm1Jrs>) PMID:7670489
- Xdh (xanthine dehydrogenase): marker via orthology, IEA based on Xdh (Rno)
- Il1b (interleukin 1 beta): implicated via orthology, IEA based on Il1b (Rno)
- Cx3cr1 (C-X3-C motif chemokine receptor 1): marker via orthology, IEA based on Cx3cr1 (Rno)
- Podxl (podocalyxin-like): implicated via orthology, IEA based on Podxl (Rno)
- Star (steroidogenic acute regulatory protein): marker via orthology, IEA based on Star (Rno)
- Acmsd (amino carboxymuconate semialdehyde decarboxylase): implicated via orthology, IEA based on Acmsd (Rno)
- Nppb (natriuretic peptide type B): marker via orthology, IEA based on Nppb (Rno)
- Ccl7 (C-C motif chemokine ligand 7): marker via orthology, IEA based on Ccl7 (Rno)
- Angpt2 (angiopoietin 2): marker via orthology, IEA based on Angpt2 (Rno)
- Cd59a (CD59a antigen): implicated via orthology, IEA based on Cd59b (Rno)
- Apoe (apolipoprotein E): marker via orthology, IEA based on Apoe (Rno)
- F2 (coagulation factor II): implicated via orthology, IEA based on F2 (Rno)
- Vim (vimentin): marker via orthology, IEA based on Vim (Rno)
- Pdpn (podoplanin): marker via orthology, IEA based on Pdpn (Rno)
- Cyp11a1 (cytochrome P450, family 11, subfamily a, polypeptide 1): marker via orthology, IEA based on Cyp11a1 (Rno)
- Baiap2 (brain-specific angiogenesis inhibitor 1-associated protein 2): marker via orthology, IEA based on Baiap2 (Rno)
- Cd36 (CD36 molecule): marker via orthology, IEA based on Cd36 (Rno)
- Mmp2 (matrix metallopeptidase 2): marker via orthology, IEA based on Mmp2 (Rno)
- Pak2 (p21 (RAC1) activated kinase 2): marker via orthology, IEA based on Pak2 (Rno)
- Cfh (complement component factor h): marker via orthology, IEA based on Cfh (Rno)
- Gata3 (GATA binding protein 3): implicated via orthology, IEA based on GATA3 (Hsa)
- Nppa (natriuretic peptide type A): marker via orthology, IEA based on Nppa (Rno)
- Ace (angiotensin I converting enzyme): implicated via orthology, IEA based on Ace (Rno)
- Nphs1 (nephrosis 1, nephrin): marker via orthology, IEA based on Nphs1 (Rno)
- Ddit3 (DNA-damage inducible transcript 3): marker via orthology, IEA based on Ddit3 (Rno)
- Ren1 (renin 1 structural): marker via orthology, IEA based on Ren (Rno)
- Cat (catalase): marker via orthology, IEA based on CAT (Hsa)
- Lrp2 (low density lipoprotein receptor-related protein 2): marker via orthology, IEA based on Lrp2 (Rno)
- Ptpru (protein tyrosine phosphatase receptor type U): marker via orthology, IEA based on Ptpru (Rno)
- Actr2 (actin related protein 2): marker via orthology, IEA based on Actr2 (Rno)
- Gpx1 (glutathione peroxidase 1): marker via orthology, IEA based on GPX1 (Hsa)
- Cx3cl1 (C-X3-C motif chemokine ligand 1): marker via orthology, IEA based on Cx3cl1 (Rno)
- Fas (Fas cell surface death receptor): marker via orthology, IEA based on Fas (Rno)
- Havcr1 (hepatitis A virus cellular receptor 1): marker via orthology, IEA based on Havcr1 (Rno)
- Cttn (cortactin): marker via orthology, IEA based on Cttn (Rno)
- Srebf2 (sterol regulatory element binding factor 2): marker via orthology, IEA based on Srebf2 (Rno)
- Cyp27b1 (cytochrome P450, family 27, subfamily b, polypeptide 1): implicated via orthology, IEA based on Cyp27b1 (Rno)
- Cd59b (CD59b antigen): implicated via orthology, IEA based on Cd59b (Rno)
- Edn1 (endothelin 1): marker via orthology, IEA based on Edn1 (Rno)
- Ccl1 (C-C motif chemokine ligand 1): marker via orthology, IEA based on Ccl1 (Rno)

Further genes annotated to more specific terms (109):
A2m Acat1 Alb Alox5 Anxa5 Apoa1 Apob Apoc2 Apoc2l Apoc3 Arhgdia Avil Bglap Bglap2 Bglap3 Ccl11 Cd2ap Cdkn1a Cfi Cfl1 Cmip Coq2 Coq6 Coq8a Coq8b
Cpb2 Ctns Ctsl Daam2 Ddc Dgat1 Dgke Ece1 Ednra Emp2 Epo Fat1 Gapvd1 Gon7 Gp1ba Gpam Gpx3 Gpx4 Igfals Il13 Il17a Il1rn Il4 Il5 Itsn2
Kank2 Kat2a Kat2b Kcnj1 Kirrel1 Kirrel2 Kirrel3 Lage3 Lama5 Lgals1 Lipc Magi2 Mpv17 Nfkbia Nos1 Nos1ap Nphs2 Nr3c1 Nup107 Nup133 Nup160 Nup205 Nup85 Nup93 Osgep
Pla2g7 Plce1 Ppargc1a Ptgs2 Ptpro Scnn1a Scnn1b Scnn1g Serpinc1 Sgpl1 Sh3kbp1 Smad1 Smarcal1 Soat2 Sod2 Stat6 Stom Stoml3 Tbc1d8 Tbc1d8b Tbc1d9 Tbc1d9b Tfpi Tnfrsf11b Tns2
Tprkb Trp53rka Trp53rkb Trpc6 Vldlr Wdr4 Wdr73 Wt1 Yrdc
